Gene set: OB inner plexiform layer
Species: Mus musculus (genes given as human orthologs)
Database: Harmonizome dataset Allen Brain Atlas Adult Mouse Brain Tissue Gene Expression Profiles
Set type: tissue
Association: gene-tissue associations by differential expression of gene across tissues
Measurement: gene expression by in situ hybridization

High expression (1102):
CASK, NOCT, HOMER2, LAMA3, LHX9, LGR6, SCN10A, IFT140, DMRTC2, FOSB, SYT10, PPFIBP1, ABL2, NFATC1, CDKN1A, HYCC1, AMPD2, FAM20C, FGF8, KDM5B, SP8, SALL1, MGME1, KANK3, PURB,
TJP1, ZBTB38, SFMBT1, PALM3, ARX, EIF2AK4, FAM171B, FAM184A, KIAA0513, UBA7, CSDC2, URM1, PLEKHA2, OPHN1, PRSS36, AKAP13, CCDC88A, CCDC33, FILIP1L, INPP5J, KCNB2, FFAR4, MAP6D1, MPP2, GCNT1,
INSYN2A, SNX7, SLC16A8, PPM1E, PHF2, NRIP3, PACSIN2, ADAMTS5, IST1, PSME4, ZBTB40, CLN6, EVI5, CARNMT1, SASH1, PROK2, PTEN, GRB2, SCYL2, SEC24C, COL24A1, OTOP2, PCBP3, EPGN, MAP3K1,
SALL3, KIFC3, FRZB, KCNAB3, VAMP7, TSPAN15, ADCY8, PBX3, ZNRF1, EOMES, RAP1B, STOX2, PTGES, ADAMTS19, NMB, LRP8, FURIN, OTUD6A, PLEKHA5, TBX6, IRF4, ZNF516, RAD17, HEY2, UTP18,
ALX3, TAB1, ARHGEF11, CACNG7, RGR, RAB5B, MED26, CACNG5, JAM2, PLEKHO1, PITPNM3, APOLD1, BCL6B, ITGA6, PLEKHA1, KDM6B, GNAI3, NTN4, MTOR, CACNA1H, PCDH10, PCDHA7, EPC1, PPP3CC, PAPOLG,
LGR5, GPSM1, CCDC134, TNPO1, SORCS3, SP3, FLVCR2, RASA2, PCDHB15, PPM1J, CNIH4, NPFFR2, CSNK1A1, SHLD1, TLCD3B, GALNTL6, PENK, NAV1, PLPPR5, CDHR1, MAMDC2, SRRM4, TMEM35A, CPA6, APC,
SACK1B, SLC12A6, DLL1, IQCC, TXNRD3, LRRC55, ST6GALNAC3, KIF2A, LUC7L3, CDHR5, RASA3, HDAC4, FSTL5, SOX4, METAP1D, DNMT1, ITGAV, CPNE4, C11orf96, CDIN1, CNPY1, CLDN5, ZEB2, ZNF143, NRROS,
SYNPR, PTPRO, TSACC, CNRIP1, PCDHGA10, TSHZ1, NDNF, RASA1, TMA7, SCAMP2, EML5, CAPN6, HMGN1, GSE1, SIM2, MAPKAPK3, GUSB, ASIC1, BSDC1, CDK12, ZKSCAN3, DLGAP4, SEMA3C, XPNPEP1, PURG,
ANKRD45, BRF1, HEYL, GRIA2, RHOBTB3, CIMAP1C, KIRREL3, ACR, GRIP2, TEX46, PNISR, FOS, CCL11, GJD2, SCGN, HHEX, GNG4, DSCAML1, MEIS2, TRDN, CAND2, HDDC3, MEX3D, GID4, PPIC,
EEPD1, RAMP2, ZDHHC11, CDK11A, PCDHGA11, SIPA1L1, CTBP2, SERPINI1, DCLK2, LANCL3, TH, CACNA1D, TMCO6, HMGXB4, IPO13, FGF12, E2F7, GAREM1, YPEL4, MIDN, NIPBL, SEMA6A, GARIN2, PCDHGA9, SH3BP4,
PID1, STK40, PRSS23, PTGR1, STX6, CRHR1, DYRK1B, AMIGO1, HDAC9, SLC12A9, TOP2B, GRIK3, CLIC1, HOXC12, KCNJ3, METTL2A, TENT4B, SSB, TEX38, IGSF3, TMEM106B, DCX, PPP1R16B, MBD6, PCIF1,
SNX24, SLC9A9, ANKDD1B, HNRNPH1, CCR3, NCOR2, SEC14L1, NPR1, LRCH2, EYA3, GRIP1, GLI3, TSSK4, PKNOX1, CNTNAP3, LY86, TAFA3, SP2, RALGAPA2, LRRC2, RAPGEFL1, KDM6A, PSMB11, GABRB3, PCF11,
AFG2A, GREM1, OSBP, SOST, PACSIN3, MNT, DLGAP1, ABR, MALT1, FYB1, CSGALNACT1, ADRA1A, CIC, DLX2, CDCP1, TCP11L2, PLP2, CTDSPL, ISLR, AKAP8L, SCUBE1, LHFPL3, SEBOX, DEPTOR, RAB19,
LYSMD4, DISP3, HCN4, NUP93, CHST11, SYK, AGBL5, WNK4, ZNF688, ZDHHC18, INHBA, TNXB, ZNF664, GTPBP1, OGFOD2, SRSF2, ABCD3, ANKRD34C, TEX2, GP1BA, MITF, ZNF608, RAB3B, LIX1, BACE2,
NUP153, OR10P1, DNAL4, CNTROB, GRIK5, PRRC2C, STRBP, TBX2, YES1, PIWIL2, CELF2, RASA4, APOL6, C16orf46, SLC30A2, DECR1, TSLIG3B, RTBDN, SBF2, KLF12, CD300A, GRIA4, SLCO5A1, SLC27A1, PAX6,
FMO3, PRIM1, SMARCE1, COL6A1, CELSR3, XRCC3, ADIPOQ, FYN, CDC42SE2, VAMP2, TNRC18, AIG1, NR4A1, KMT2C, CCDC182, GALNT4, ACVR1, TARDBP, ZMIZ2, DKK4, PAX2, CHMP2B, HBP1, SEMA6C, CHST4,
NAB1, OMP, BRCC3, OR10W1, PHF6, RASL11B, SERINC5, AZIN1, TASOR, TRIM24, NFXL1, ING4, ROBO2, TBX21, CLK4, ANKRD52, PROKR2, IRF2BPL, TMEM139, PDE4DIP, GARIN5B, MAPKBP1, UBR3, PRCC, TTYH3,
PSORS1C2, ZC3H4, SLX9, ASIC4, MED13, ZNF236, NUP107, TXNL4B, NRSN1, TTPAL, DNAH11, KIF26B, CACTIN, DACT1, POLD3, AJAP1, CXorf66, SLC2A12, MBD2, LETM2, PLEKHM3, PRSS45P, ABHD13, TP53BP2, TMEM168,
PCDH20, NET1, SORCS2, WDR19, TLN1, LGR4, C1orf159, HDAC5, FKBP15, MCPH1, CD2, JUP, KY, AHRR, TM6SF1, ZSWIM9, CCNL1, FOXN4, ANO6, STXBP6, KIF2B, TMEM266, PLA2G2D, B3GALT1, TNFAIP8,
DLG2, IGLON5, RBFOX2, RAP1GAP2, PCDHA10, FUT2, RAPGEF3, MXD3, CPNE8, C5orf34, UBTF, MED23, KCTD12, CEP20, TMEM52B, CLDN7, DUSP14, KCNH5, IQSEC3, KCNF1, SON, KCNA4, SMARCAD1, BNIP5, RHBDL3,
TET1, FAM135A, GAD1, LHFPL6, NHERF4, SRGAP3, DDX6, ADGRB1, H2BC4, PPT2, ZFP82, IL1RAPL1, BCLAF3, ZNF598, TKT, PALM, CEP57L1, PEX5, B4GALNT2, ACTR5, SV2A, NEUROD2, OR11A1, PUM2, NCOR1,
DGKE, HES5, SNTG2, UBE2E3, FMN2, CMIP, CDKN1B, CHSY1, RAI2, MACROH2A2, C8A, APOC2, USP6NL, SERTAD4, TAF15, XRCC1, DDX17, ZFR, DAXX, SS18, BICRA, PABPC5, TXLNB, DEPDC7, C1QC,
FAF2, SHB, CDC42EP3, CCSAP, HNRNPL, TMEM243, MICU1, PKP4, TP53INP2, TMOD3, ALOX5AP, H2AC25, SSC5D, ARID1A, SEC14L2, LGALS9B, ASTE1, RAB11FIP4, ANAPC1, PEX26, DOCK10, LMCD1, SEMA3A, ZNF780B, TBC1D22B,
NLRP9, ABCC1, PLA2G5, HOXD12, DHX40, FOXF2, NALF1, ACKR2, DUSP9, ZC3H12B, CCDC171, CXXC1, KLHL20, CIZ1, KCNJ4, AP3S1, ZKSCAN5, ZNF146, ANKRD23, ZNF202, LOC646862, NRARP, RSPO3, UBALD1, PLCG1,
RSBN1, PRP4K, CACNG2, PRSS46P, ANKFN1, VAV2, MRPS5, ZNF583, LMNB2, CCDC181, TMEM131L, CIRBP, DBX2, UBALD2, GPR61, STXBP3, TSC2, HUWE1, NPY, SDR42E1, RBBP4, CCDC12, ZNF385A, PCDHB8, CDK13,
NOC2L, TXNDC16, BHLHE40, ID3, LNPEP, HSD17B14, OSR2, CNN3, INPPL1, CHST14, PATL1, TRH, PYGO1, INTS6, RASSF8, JAK2, ACTL6A, CCN2, WLS, RRH, MMS19, ART1, ZNF512B, NAV2, TOP1,
ZNF711, ELL3, RYR2, BTAF1, PPP1R3C, SFI1, MOB3C, SYT6, CHDH, C1QTNF4, PIK3IP1, CYTH1, PIANP, PLEKHH2, NOS2, NHERF1, C2CD5, LRP4, KLHL30, EHMT1, OR1L8, RBM20, ZNF3, SLC25A21, ZNF276,
PDE1C, MYBL2, ZNF775, ZBTB7C, RB1, CD37, ODAM, GLIPR1L2, VIPR2, DNAJC11, FBLN2, FAT3, SLC1A3, PLXNA3, PPP4R1, ZFP1, PGAP3, FKRP, DFFB, SLC25A40, NAT14, TOB2, CDC42SE1, RNF216, STXBP2,
NCOA2, DCHS1, MORC2, C8orf74, KLHL7, SLC4A4, KCTD21, LCA5, CBY1, APOE, ZCCHC8, CACNB3, ASXL3, KLC1, FRS2, ABCA12, LOC728763, CHD1, ROBO4, SYBU, ATP11C, HIVEP2, GLDC, PNRC2, REV1,
NOTCH2, MANSC4, RNF181, GRIA3, AMELY, ACVR2B, CTBS, A4GNT, AGTRAP, CLIP4, CARMIL1, MKNK2, RBM7, PTN, H1-0, GP9, CTDSP1, WNT5A, CBLL1, ZFP36L2, FOXJ2, TWIST1, LRRC1, CYCS, GNAI1,
POLR3B, SRSF10, CHML, FOSL2, SH3RF1, GMEB2, ARID3B, MSL2, ZFC3H1, TMEM120A, TCERG1L, MANBAL, SLC6A17, IFIT2, POGK, SLCO1B3, PIK3R1, DNMT3A, FASTKD3, FAM131B, NEURL1B, WDFY1, PCDHA9, CHST15, SMG5,
SELENOP, MMP25, KAT6A, GABRA5, SARNP, ATP8B2, TUBGCP4, EVI2B, RUFY1, TNS4, CALB2, INSM2, FZD3, SLC25A19, RAB5C, PRDM14, NCBP3, PRKCA, FBN2, SPATA13, ADGRF4, BCL6, IBTK, SLC22A3, SH3BGRL2,
RYBP, FN1, MLST8, MMD2, CASP2, GPRC5B, CACFD1, USP46, CCNT2, TOB1, DHX32, OSBPL3, PRDM10, HOXC13, CEP63, NTRK2, CAMK1, GDNF, XPO5, KLHL31, TREX1, BAG4, BARD1, REV3L, CRKL,
SNRNP40, PI16, ZNF518B, PSD4, PKN2, ZBTB12, GTF2IRD1, RAB37, FCRLA, RELN, TMC8, MAML3, XYLB, TRIM33, PCED1A, DNAJA4, PEX16, DTWD2, CHRM2, KITLG, LY6G6C, SOX30, GRXCR2, EHD2, WDR20,
HOXD1, KLF3, SLC6A4, IMPDH1, ZSWIM6, PTPRZ1, PFKFB2, BATF2, CEP85, PRRG2, HNRNPLL, SHANK2, ARHGAP31, CXCL3, MYH4, NAIF1, DLX6, PHKA1, UHRF2, PHLDA2, SERTAD3, MICALL1, ATXN7, CHRNA10, CD79A,
PRMT2IP, DLGAP2, IL1RN, HTRA1, ACIN1, UBE2K, EVX1, ACTL7A, CCR4, BTG2, SEMA3G, WIZ, ZNF672, ESRP1, NXPE4, GSAP, SPMIP10, BEAN1, NCF2, OCLN, HTRA3, ZSCAN12, ABCA1, GTF2A1, TRMT9B,
KBTBD11, ZNF445, MYORG, DPYS, PRDM16, PRKG1, HEG1, SESTD1, PCDHGA1, UBP1, ITFG2, TIMM29, TREM2, MBOAT2, DOT1L, CDH4, MPEG1, SPEM2, MTMR1, AZGP1, TICAM2, GYPC, TIMM44, NICN1, ZNF335,
ARHGEF17, FNIP2, TSPAN4, MAGEA10, PRUNE2, UBASH3B, ETFDH, LUC7L2, CPLX3, FGD1, RRAGD, MON1B, NAB2, SNAI1, RCVRN, TIE1, NELL1, CCL2, PIM1, RHPN2, SEMA3F, LDB1, PMM2, NUDT16, CHRM4,
KCTD15, APOOL, CCDC57, ABCB4, RAB33B, CHERP, QTGAL, NLRP6, DENND2B, SPIDR, PRLHR, HEXB, ZNF275, ZEB1, YBX1, CCAR1, NASP, PLSCR4, ZNF799, EIF4A2, RETN, PANX1, PLA2G2E, SHC2, C1orf198,
RSPH6A, POLE2, ERVFRD-1, TIAM1, INCENP, NPVF, PEX11A, ERI2, UBE2D1, ARRB1, CEP120, C3orf18, SPTY2D1, ZFP3, PREP, BTG1, C2orf81, ELK3, KHDRBS1, PSCA, STK38L, INSYN1, ZDHHC23, GFY, KDM5D,
MBD3, ABT1, ANO4, PLA2G3, SAMD8, SLC22A25, HYCC2, C11orf52, CNOT9, MFSD11, ZFYVE1, R3HDM2, FAM163B, GAPT, SAXO2, CLCN3, EID2B, RPTOR, RERG, PCGF2, RUNX1T1, CDH20, LIPF, RNF24, HTATIP2,
MXD4, OTOL1, ADAMTS18, SPATA31G1, AVEN, BBS5, GPBAR1, AFF1, PCDHGA8, ALG8, CACNA1C, CNTNAP2, ZNF827, PIAS2, SMOX, S100A9, TADA3, NTN3, SRCAP, MAP7D1, HELB, COX4I2, CARD6, CNNM4, C16orf95,
SMC3, ANKS4B, PRR29, ADAM33, KALRN, PRSS57, TRIL, PDE5A, SARM1, FOXF1, CHRNA3, SRD5A3, ALK, LYSMD3, CASC3, DENND5B, RASD2, KCND1, DERL3, PABPC1, UNK, ACSBG1, ZNF292, CYP20A1, TRPM5,
HOXC8, TRIM6, ZNF710, DPF1, TMEM100, BPTF, UMOD, ZNF407, MRPS25, MORC4, PROP1, UBAP2, HIRA, ZNF12, MAP2K1, TMEM40, ARF5, C4orf17, ANKAR, LNX1, GDF6, PCDHA4, GABRB2, SAFB2, SLC35F4,
C17orf58, PM20D1

Low expression (497):
CHRNA1, TELO2, GJD4, GMPPA, RPH3A, CYS1, RNASE11, ABHD15, LMTK3, WNT9A, QNG1, MIB2, NRL, LOC100129361, SHCBP1L, TRAPPC12, CCDC136, MANBA, ADAMTS3, CABYR, BLOC1S1, COX7A2L, DAB2IP, ARAP1, INO80D,
EPHB2, NPAS1, CEACAM1, RTP4, SUMO1, IL4R, EPHB4, TDRD1, TPRG1L, TIMM8B, RPH3AL, LAG3, ACTR3, FRMD5, EPHA1, UBFD1, DDX52, HPCA, LDAH, PSMB1, CUTC, HSPD1, CLDN23, RRAGB, EPS8L1,
MEGF8, HGSNAT, PLSCR3, TNFAIP3, TERF2IP, TAGLN2, MPHOSPH6, C14orf39, BCAM, THPO, GPRIN3, RPL26, USP33, ECEL1, PGM2L1, NRF1, PPID, NPDC1, IL12A, AGRN, UGT3A1, CHRNA4, MRPL35, PRPF4, AKR1E2,
PAFAH1B1, HSPB8, TAAR5, ACSL1, PDLIM1, SLC71A1, A1BG, BPIFB2, FAM161A, PTPRCAP, CRACR2A, AURKA, FAM135B, GRM3, GUK1, ETFA, CYB5A, PRXL2B, RAB6B, HTR1B, SLC35H1, SKP1, ACKR3, NINJ1, PGLYRP1,
TRIM32, B4GALT3, DOP1B, FAM3B, RPS6, ATPSCKMT, TRIM3, PRKAG2, SMARCA2, MAPK9, IL10RA, FBXL18, NPAS3, OGFOD1, APBB1IP, TOR1AIP2, PALS1, BEND6, AKIRIN1, ANGPT4, AR, CERS3, SLC25A33, CHID1, LYPD6,
SGK1, CDC16, PSTPIP2, POGLUT1, FECH, SST, ADAM23, SLC17A4, BST1, LRRC18, GMFB, KLF7, OR2T1, RPS8, PKIB, OLA1, RPL10, ASPG, EPHA8, CLEC11A, MKLN1, USH2A, TEKT4, CYB5R1, KLHL26,
ADGRL2, CHD2, ROCK2, SPOCK1, RAMP3, KCNJ13, IER3, BIVM, SIN3B, MAEA, ABCA3, SATB1, ZNF565, HAX1, HMX3, NDUFB2, FZR1, CTTN, CMTM4, KCTD10, PDCL3, DUSP26, SGTB, FLOT2, EMC2,
EIF3G, MAP4K2, HSPB7, SRP54, FBLN1, C4orf50, ASL, DENND6A, GABBR2, YJU2, XPO7, ELK1, E2F6, ABRACL, PROX1, FDX1, CHP1, GSK3B, PHYHIP, PON3, GNPAT, MYADM, RGS2, SLC6A15, HERC2,
INTS3, GOSR1, HIGD1C, RANBP1, NDUFA2, PQBP1, LTB4R, ESD, IGFALS, COG7, TXNDC8, SLC6A18, CHCHD4, POLG2, MARCHF5, PTPN18, BMAL1, CDH7, RP9, CEP15, FADS3, MSMO1, KIFC2, DVL1, FGFR4,
G3BP2, AKR7A2, NAE1, TAS1R1, SFN, ABTB1, MPP1, TAGLN3, CABP7, NDUFC2, CPT1C, NMNAT2, ARRDC3, SLC1A6, VKORC1L1, WWOX, LGALS1, MCAM, ATP5IF1, PCDHA2, NUDCD3, KLC2, PSMA6, SYT13, ANKRD13D,
HSPBP1, GNG3, MRPS34, DNAJC25, GNPNAT1, SYCE2, MYOF, ALS2, MPDZ, B4GALT6, SAP18, WIPF2, OR52D1, VPS41, FLNB, ATP8A2, TESMIN, AGXT2, TOMM34, TMEFF1, OTP, DCST1, SPRYD3, PPFIA3, BNIP3,
MYO1C, ATP9B, PELI3, SSTR1, GNG13, NDUFV2, ADNP2, OTX2, BIRC2, ANLN, CNR1, OPRL1, SLC27A2, MAPK10, VCAM1, DYNC1LI2, RGN, ARHGEF15, NPM3, APMAP, STMN4, SPINT2, MRPS18A, SH2D5, IWS1,
RGS3, GTF2B, MEGF11, SYT2, DAD1, SEC61G, CEP57, DRC4, TAPT1, SLC24A1, SIX3, RHBDD1, VAPB, TMEM67, ARHGAP5, DTL, MMGT1, ADAM15, YWHAB, NEURL1, ACSM5, TRPV6, ATMIN, HDAC8, JAG1,
TDRP, PPP1R3A, SLC25A11, EIF4G3, MFSD1, PANK4, CACNA2D3, MFSD6, SUCLA2, OCM, CFAP20, GALNT9, COMMD8, TMEM72, EML1, FGF13, CAPZB, SRI, FGF2, MAD1L1, WWC1, ENDOD1, PUM3, DBNL, SPAG5,
LTN1, SMPDL3B, AFF3, KLRG1, SSBP3, DPCD, TAAR9, MRPL37, RBM6, EEF2, KPNA3, AP2M1, STX18, SART3, NCOA7, RPS7, MAPK8IP1, ARL1, GAL3ST3, ILDR1, SLIT2, NIPA1, DUS1L, ITFG1, ZNF354B,
MAP3K5, TSPAN6, ASAH1, TSG101, GRK5, DTNB, LONP2, MPC1, DYNLRB1, SLC24A3, SLC39A11, TM2D3, UCHL1, HSPH1, SHISA2, LRP1, TMC6, SUMO3, ABHD14B, STAT5A, CHRD, CDK1, TBATA, TAF13, CD99L2,
RUNX1, GLT8D2, SLC9B2, CEP162, SLC67A1, CUL4A, TMED1, H2AZ1, RNF115, KIF22, ADGRG7, MROH9, IL20RB, ACAD9, ME1, OR5A1, MMAA, MYBL1, MEGF9, XPNPEP2, PVALB, DIPK1A, NDUFS8, AGA, MRPS31,
GALNT17, BNIPL, ACOT13, CCDC25, SEPTIN10, CAPRIN1, RPL6, PIDD1, GTF2H4, UBQLNL, LEPROTL1, PPAT, SEMA4F, NR1H4, TMPRSS15, YTHDF3, SNX3, PICALM, SLC24A5, OR4D5, RNF130, SIAE, EPHB6, REEP5, EDF1,
VDAC3, STOML2, SDF2, USP20, NCAPH2, RBMS3, C18orf32, CYFIP2, FNDC4, CEP250, EIF3D, AKAP3, ST8SIA3, SMAP2, C10orf90, CLCN6, CYRIB, CCDC42, NEFL, GC, CPEB2, VTI1B, MEA1, ATP8B1, PSMD4,
DIP2A, NLRC4, EBF1, IDH3G, GATAD1, DEFB116, P4HTM, RNF6, MAGEE1, RAB9B, CNBD2, DYNLT5, PPWD1, SLC9A6, FANCI, CAMSAP1, CRB2, EIF2B1, KAZN, MAFK, CNDP1, CPT1A
